# Absent superficial temporal artery pulse

Organism: Homo sapiens
Source: Human Phenotype Ontology gene annotations

The pulsation of the superficial temporal artery cannot be detected on physical examination.

Genes with this phenotype in their diseases (4):
- HLA-B (major histocompatibility complex, class I, B): Giant cell arteritis (ORPHA:397, occasional)
- HLA-DRB1 (major histocompatibility complex, class II, DR beta 1): Giant cell arteritis (ORPHA:397, occasional)
- P4HA2 (prolyl 4-hydroxylase subunit alpha 2): Giant cell arteritis (ORPHA:397, occasional)
- PTPN22 (protein tyrosine phosphatase non-receptor type 22): Giant cell arteritis (ORPHA:397, occasional)

Identifier: HP:6000786
Parent terms: is a Abnormal pulse
